Organism: Mycobacterium tuberculosis H37Rv
Source: iModulonDB, dataset modulome
Method: independent component analysis of an RNA expression compendium
Expression variance explained: 0.66%

Member genes:
- usfY (Rv3288c): hypothetical protein
- Rv3289c: transmembrane protein
- lat (Rv3290c): L-lysine-epsilon aminotransferase [Amino acid transport and metabolism]

iModulon: Unc_1 iModulon
Function: Uncharacterized iModulon 1
Category: Uncharacterized
Overlap with the known regulon: precision 0%, recall 0%
